# negative regulation of axon regeneration

Organism: Homo sapiens
Source: Gene Ontology annotations
Aspect: biological process
Evidence codes: IEA electronic annotation; ISS sequence or structural similarity

Any process that stops, prevents, or reduces the frequency, rate or extent of axon regeneration.

Genes annotated directly (3):
- INPP5F (inositol polyphosphate-5-phosphatase F): involved in, ISS (occurs in cerebral cortex neuron); IEA
- KREMEN1 (kringle containing transmembrane protein 1): involved in, IEA
- RGMA (repulsive guidance molecule BMP co-receptor a): involved in, IEA

Genes annotated directly: involved in, ISS; IEA (6):
- PTPRS (protein tyrosine phosphatase receptor type S)
- EPHA4 (EPH receptor A4)
- RTN4RL1 (reticulon 4 receptor like 1)
- CERS2 (ceramide synthase 2)
- RTN4R (reticulon 4 receptor)
- FIGNL2 (fidgetin like 2)

Further genes annotated to more specific terms (3):
KIAA0319, RTCA, SPP1

Identifier: GO:0048681
Synonyms: down regulation of axon regeneration; down-regulation of axon regeneration; downregulation of axon regeneration
Parent terms: is a negative regulation of response to external stimulus; is a regulation of axon regeneration; is a negative regulation of neuron projection regeneration; is a negative regulation of response to wounding
Regulates: negatively regulates axon regeneration
Child terms with annotated genes: negative regulation of collateral sprouting of intact axon in response to injury (1); negative regulation of sprouting of injured axon (1); negative regulation of optical nerve axon regeneration (1)
